Tyrosine-protein kinase MELK (MELK)
Therapeutic Target Database, clinical trial target

Gene: MELK
Synonyms: pEg3 kinase; hPK38; hMELK; MELK
EC number: EC 2.7.11.1
Function: Serine/threonine-protein kinase involved in various processes such as cell cycle regulation, self-renewal of stem cells, apoptosis and splicing regulation. Has a broad substrate specificity; phosphorylates BCL2L14, CDC25B, MAP3K5/ASK1 andZNF622. Acts as an activator of apoptosis by phosphorylating and activating MAP3K5/ASK1. Acts as a regulator of cell cycle, notably by mediating phosphorylation of CDC25B, promoting localization of CDC25B to the centrosome and the spindle poles during mitosis. Plays a key role in cell proliferation and carcinogenesis. Required for proliferation of embryonic and postnatal multipotent neural progenitors. Phosphorylates and inhibits BCL2L14, possibly leading to affect mammary carcinogenesis by mediating inhibition of the pro-apoptotic function of BCL2L14. Also involved in the inhibition of spliceosome assembly during mitosis by phosphorylating ZNF622, thereby contributing to its redirection to the nucleus. May also play a role in primitive hematopoiesis. {ECO:0000269|PubMed:11802789, ECO:0000269|PubMed:12400006, ECO:0000269|PubMed:14699119, ECO:0000269|PubMed:15908796, ECO:0000269|PubMed:16216881, ECO:0000269|PubMed:17280616}.

Drugs by highest clinical status
Phase 1: OTSSP167 (inhibitor)
